Organism: Homo sapiens
Source: GenCC gene-disease validity submissions

Genes (1):
- GNPTG (N-acetylglucosamine-1-phosphate transferase subunit gamma): definitive (autosomal recessive, ClinGen) PMID:10712439 PMID:15060128; strong (autosomal recessive, Genomics England PanelApp); strong (autosomal recessive, Labcorp Genetics (formerly Invitae)) PMID:118514 PMID:120342; definitive (autosomal recessive, Myriad Women's Health); 4 more

Disease: GNPTG-mucolipidosis
Identifier: MONDO:0009652
